Disease: Bleeding diathesis due to thromboxane A2 receptor variants
Species: Homo sapiens
Database: Orphanet rare diseases and associated genes
Identifier: ORPHA:728656
Parent terms: is a Rare hemorrhagic disorder due to a qualitative platelet defect

Associated genes (1):
- TBXA2R (thromboxane A2 receptor): disease-causing germline mutation(s), PMID:31389738
